# chondrocyte proliferation

Organism: Xenopus tropicalis
Source: Gene Ontology annotations
Aspect: biological process
Evidence codes: IEA electronic annotation

The multiplication or reproduction of chondrocytes by cell division, resulting in the expansion of their population. A chondrocyte is a polymorphic cell that forms cartilage.

Genes annotated directly (1):
- mustn1 (musculoskeletal, embryonic nuclear protein 1): acts upstream of or within, IEA

Identifier: GO:0035988
Synonyms: cartilage cell proliferation; chondrocyte cell proliferation
Parent terms: is a cell population proliferation
